Disease: Multiple Congenital Anomalies/Dysmorphic Syndrome-Intellectual Disability
Species: Homo sapiens
Database: Rat Genome Database disease ontology annotations
Identifier: DOID:9005747
Parent terms: is a intellectual disability; is a Multiple Abnormalities
Evidence codes: IAGP association of genotype and phenotype

Genes annotated directly (1):
- AUTS2 (activator of transcription and developmental regulator AUTS2): IAGP from ClinVar PMID:23332918
